Organism: Homo sapiens
Source: Harmonizome dataset TargetScan Predicted Conserved microRNA Targets
Set type: microRNA
Association: target gene-microRNA associations predicted using conserved miRNA seed sequences
Measurement: association by computational motif search

Genes (138):
- H1-5 (H1.5 linker histone, cluster member)
- ST8SIA3 (ST8 alpha-N-acetyl-neuraminide alpha-2,8-sialyltransferase 3)
- DOCK7 (dedicator of cytokinesis 7)
- PCSK2 (proprotein convertase subtilisin/kexin type 2)
- SGMS1 (sphingomyelin synthase 1)
- ADIPOR2 (adiponectin receptor 2)
- HEXIM1 (HEXIM P-TEFb complex subunit 1)
- ABHD6 (abhydrolase domain containing 6, acylglycerol lipase)
- CNNM2 (cyclin and CBS domain divalent metal cation transport mediator 2)
- MTMR14 (myotubularin related protein 14)
- DNM1 (dynamin 1)
- MATN2 (matrilin 2)
- FYTTD1 (forty-two-three domain containing 1)
- ERLIN1 (ER lipid raft associated 1)
- SLC25A41 (solute carrier family 25 member 41)
- GON4L (gon-4 like)
- MTMR4 (myotubularin related protein 4)
- CRABP2 (cellular retinoic acid binding protein 2)
- CLIC4 (CLIC family member 4)
- UNC5D (unc-5 netrin receptor D)
- CALCOCO1 (calcium binding and coiled-coil domain 1)
- GPC2 (glypican 2)
- ASIC1 (acid sensing ion channel subunit 1)
- POU2F2 (POU class 2 homeobox 2)
- MCAM (melanoma cell adhesion molecule)
- PTPMT1 (protein tyrosine phosphatase mitochondrial 1)
- SRSF6 (serine and arginine rich splicing factor 6)
- SORBS1 (sorbin and SH3 domain containing 1)
- RCAN2 (regulator of calcineurin 2)
- GRAMD1A (GRAM domain containing 1A)
- TENM4 (teneurin transmembrane protein 4)
- DBNDD1 (dysbindin domain containing 1)
- STARD10 (StAR related lipid transfer domain containing 10)
- GABRE (gamma-aminobutyric acid type A receptor subunit epsilon)
- TUBB (tubulin beta class I)
- CLDN19 (claudin 19)
- KCNC4 (potassium voltage-gated channel subfamily C member 4)
- MICOS10 (mitochondrial contact site and cristae organizing system subunit 10)
- GNAI2 (G protein subunit alpha i2)
- FXR2 (FMR1 autosomal homolog 2)
- OSBP2 (oxysterol binding protein 2)
- SLC30A3 (solute carrier family 30 member 3)
- VAPB (VAMP associated protein B and C)
- HECTD4 (HECT domain E3 ubiquitin protein ligase 4)
- MED29 (mediator complex subunit 29)
- SP7 (Sp7 transcription factor)
- CCDC140 (CCDC140 long non-coding RNA)
- MIMS2 (mitochondrial inner membrane structural 2)
- FKBP3 (FKBP prolyl isomerase 3)
- FBXO28 (F-box protein 28)
- NT5E (5'-nucleotidase ecto)
- RAP1GAP (RAP1 GTPase activating protein)
- FBXO10 (F-box protein 10)
- ELK1 (ETS transcription factor ELK1)
- RFT1 (RFT1 glycolipid translocator homolog)
- PCNX1 (pecanex 1)
- RGS5 (regulator of G protein signaling 5)
- G6PC3 (glucose-6-phosphatase catalytic subunit 3)
- IGF2BP1 (insulin like growth factor 2 mRNA binding protein 1)
- CSNK1A1 (casein kinase 1 alpha 1)
- SSX2IP (SSX family member 2 interacting protein)
- TMEM132E (transmembrane protein 132E)
- DESI2 (desumoylating isopeptidase 2)
- PATL1 (PAT1 homolog 1, processing body mRNA decay factor)
- ISL1 (ISL LIM homeobox 1)
- SH3BP4 (SH3 domain binding protein 4)
- KDM4B (lysine demethylase 4B)
- SERF2 (small EDRK-rich factor 2)
- SASH1 (SAM and SH3 domain containing 1)
- NR5A1 (nuclear receptor subfamily 5 group A member 1)
- ESRRA (estrogen related receptor alpha)
- M6PR (mannose-6-phosphate receptor, cation dependent)
- UBE2G1 (ubiquitin conjugating enzyme E2 G1)
- HELZ (helicase with zinc finger)
- GAB1 (GRB2 associated binding protein 1)
- PSTPIP2 (proline-serine-threonine phosphatase interacting protein 2)
- DCAF7 (DDB1 and CUL4 associated factor 7)
- SORCS1 (sortilin related VPS10 domain containing receptor 1)
- C11orf42 (chromosome 11 open reading frame 42)
- STEAP3 (STEAP3 metalloreductase)
- RND2 (Rho family GTPase 2)
- KIF5C (kinesin family member 5C)
- ELAVL3 (ELAV like RNA binding protein 3)
- ATP1B2 (ATPase Na+/K+ transporting subunit beta 2)
- UBAP2L (ubiquitin associated protein 2 like)
- KCNJ10 (potassium inwardly rectifying channel subfamily J member 10)
- TMEM215 (transmembrane protein 215)
- RABL3 (RAB, member of RAS oncogene family like 3)
- ARID1A (AT-rich interaction domain 1A)
- CC2D1A (coiled-coil and C2 domain containing 1A)
- SCN2B (sodium voltage-gated channel beta subunit 2)
- NEURL1B (neuralized E3 ubiquitin protein ligase 1B)
- CNIH2 (cornichon family AMPA receptor auxiliary protein 2)
- ELAPOR1 (endosome-lysosome associated apoptosis and autophagy regulator 1)
- STIMATE (STIM activating enhancer)
- LHX6 (LIM homeobox 6)
- SLC35A2 (solute carrier family 35 member A2)
- UBE3A (ubiquitin protein ligase E3A)
- MIDEAS (mitotic deacetylase associated SANT domain protein)
- SOX12 (SRY-box transcription factor 12)
- ZKSCAN1 (zinc finger with KRAB and SCAN domains 1)
- CLIC5 (CLIC family member 5)
- CD84 (CD84 molecule)
- WIZ (WIZ zinc finger)
- CACNA1E (calcium voltage-gated channel subunit alpha1 E)
- CRTAP (cartilage associated protein)
- ANKRD52 (ankyrin repeat domain 52)
- ZNF385A (zinc finger protein 385A)
- MEX3A (mex-3 RNA binding family member A)
- ZNF618 (zinc finger protein 618)
- CACNG7 (calcium voltage-gated channel auxiliary subunit gamma 7)
- SCN3B (sodium voltage-gated channel beta subunit 3)
- MDGA1 (MAM domain containing glycosylphosphatidylinositol anchor 1)
- SF1 (splicing factor 1)
- ADCY6 (adenylate cyclase 6)
- CELSR2 (cadherin EGF LAG seven-pass G-type receptor 2)
- SMC1A (structural maintenance of chromosomes 1A)
- SMAD4 (SMAD family member 4)
- TNRC6B (trinucleotide repeat containing adaptor 6B)
- S1PR2 (sphingosine-1-phosphate receptor 2)
- SRSF1 (serine and arginine rich splicing factor 1)
- ATXN7L3 (ataxin 7 like 3)
- SMARCC1 (SWI/SNF related BAF chromatin remodeling complex subunit C1)
- CCDC97 (coiled-coil domain containing 97)
- NDUFA11 (NADH:ubiquinone oxidoreductase subunit A11)
- KPNA1 (karyopherin subunit alpha 1)
- DDHD1 (DDHD domain containing 1)
- GATAD2B (GATA zinc finger domain containing 2B)
- ONECUT2 (one cut homeobox 2)
- NFIB (nuclear factor I B)
- RAD1 (RAD1 checkpoint DNA exonuclease)
- SH3PXD2A (SH3 and PX domains 2A)
- SLC31A1 (solute carrier family 31 member 1)
- SEC14L5 (SEC14 like lipid binding 5)
- TNNI1 (troponin I1, slow skeletal type)
- ARRB1 (arrestin beta 1)
- PSD3 (pleckstrin and Sec7 domain containing 3)
- CUX1 (cut like homeobox 1)

Set: hsa-miR-4260
Link: http://www.targetscan.org/cgi-bin/targetscan/vert_70/targetscan.cgi?mirg=hsa-miR-4260
